Organism: Homo sapiens
Source: DGIdb

Targets (4):
- ACP1 (acid phosphatase 1): DTC
- CTDSP1 (CTD small phosphatase 1): DTC
- KMT2A (lysine methyltransferase 2A): DTC
- MEN1 (menin 1): DTC

Compound: TCMDC-125603
